Organism: Homo sapiens
Source: DisGeNET, all sources
Class: Finding

Score 0.1 to 0.3 (30):
CHD2 DNM1 GABRB3 GNAO1 GRIN2A KCNA1 KCNQ2 NEUROD2 PPP3CA MAPK10 SCN1A SCN2A SCN8A CDKL5 STXBP1 TBCD CASK PIGQ PNKP COG2 ARHGEF9 CUX2 PIGP PCDH19 SLC25A22
TRIM8 ISCA1 ADGRV1 SIK1 ARX

Disease: Generalized tonic seizures
UMLS: C1836508
